Organism: Homo sapiens
Source: Gene Ontology annotations
Aspect: biological process
Evidence codes: IBA biological aspect of ancestor; IDA direct assay; IEA electronic annotation

Genes annotated directly (3):
- BHMT2 (betaine--homocysteine S-methyltransferase 2): involved in, IDA PMID:18230605
- GNMT (glycine N-methyltransferase): involved in, IBA
- MTHFR (methylenetetrahydrofolate reductase): involved in, IEA

Shown not to apply (1):
- BHMT (betaine--homocysteine S-methyltransferase): involved in, IDA PMID:18230605

Further genes annotated to more specific terms (13):
ADI1, AHCY, AHCYL1, AHCYL2, APIP, ENOPH1, MAT1A, MAT2A, MAT2B, METTL16, MRI1, MTAP, MTRR

GO term: S-adenosylmethionine metabolic process
The chemical reactions and pathways involving S-adenosylmethionine, S-(5'-adenosyl)-L-methionine, an important intermediate in one-carbon metabolism.
Identifier: GO:0046500
Synonyms: S-adenosyl methionine metabolic process; S-adenosyl methionine metabolism; S-adenosylmethionine metabolism; SAM metabolic process
Parent terms: is a sulfur compound metabolic process
Child terms with annotated genes: S-adenosylmethionine biosynthetic process (4); L-methionine cycle (10)
